# protein-L-histidine N-tele-methyltransferase activity

Organism: Schizosaccharomyces pombe
Source: Gene Ontology annotations
Aspect: molecular function
Evidence codes: IBA biological aspect of ancestor; IEA electronic annotation; ISS sequence or structural similarity

Catalysis of the reaction: L-histidyl-[protein] + S-adenosyl-L-methionine = N(tele)-methyl-L-histidyl-[protein] + S-adenosyl-L-homocysteine.

Genes annotated directly (1):
- hpm1 (ribosome methytransferase Hpm1): enables, IEA; ISS; IBA

Identifier: GO:0018064
Synonyms: peptidyl-histidine N-methyltransferase activity
Parent terms: is a N-methyltransferase activity; is a protein methyltransferase activity; is a S-adenosylmethionine-dependent methyltransferase activity
